GO term: negative regulation of potassium ion transmembrane transport
Species: Rattus norvegicus
Database: Gene Ontology annotations
Description: Any process that stops, prevents or reduces the frequency, rate or extent of potassium ion transmembrane transport.
Identifier: GO:1901380
Synonyms: down regulation of potassium ion transmembrane transport; down-regulation of potassium ion transmembrane transport; downregulation of potassium ion transmembrane transport; negative regulation of potassium ion membrane transport
Parent terms: is a negative regulation of potassium ion transport; is a regulation of potassium ion transmembrane transport; is a negative regulation of cation transmembrane transport
Regulates: negatively regulates potassium ion transmembrane transport
Child terms with annotated genes: negative regulation of potassium ion transmembrane transporter activity (4); negative regulation of potassium ion import across plasma membrane (4); negative regulation of potassium ion export across plasma membrane (6)
Aspect: biological process
Evidence codes: IDA direct assay; IEA electronic annotation; IMP mutant phenotype; ISO sequence orthology

Genes annotated directly (7):
- Cav3 (caveolin 3): involved in, IMP PMID:22879586
- Kcne5 (potassium voltage-gated channel subfamily E regulatory subunit 5): involved in, IEA; ISO
- Kel (Kell metallo-endopeptidase (Kell blood group)): acts upstream of or within, ISO
- Mir212 (microRNA 212): acts upstream of, ISO
- Nedd4l (NEDD4 like E3 ubiquitin protein ligase): involved in, IEA; ISO
- Ptger3 (prostaglandin E receptor 3): involved in, IMP PMID:18496512
- Rgs4 (regulator of G-protein signaling 4): involved in, IDA PMID:24421355

Genes annotated directly: involved in, ISO (6):
Bin1 Cav1 Kcnh2 Mir29b-3 Mir29b1 Mir29b2

Further genes annotated to more specific terms (10):
- Ank3 (ankyrin 3)
- Kcne1 (potassium voltage-gated channel subfamily E regulatory subunit 1)
- Kcne2 (potassium voltage-gated channel subfamily E regulatory subunit 2)
- Kcne3 (potassium voltage-gated channel subfamily E regulatory subunit 3)
- Mir103a1 (microRNA 103a-1)
- Mir103a2 (microRNA 103a-2)
- Mir26a1 (microRNA 26a-1)
- Mir30d (microRNA 30d)
- Nedd4 (NEDD4 E3 ubiquitin protein ligase)
- Wwp2 (WW domain containing E3 ubiquitin protein ligase 2)
